Organism: Caenorhabditis elegans
Source: WormEnrichr library GO Molecular Function GeneRIF
Set type: genes linked to the term through PubMed papers that mention both

Genes (13):
- unc-96 (CRE-UNC-96 protein)
- csn-5 (COP9 signalosome complex subunit 5)
- lev-11 (Levamisole resistant protein 11;Tropomyosin;Tropomyosin isoforms a/b/d/f;Tropomyosin isoforms c/e)
- unc-15 (Paramyosin)
- mlc-4 (Myosin regulatory light chain)
- atn-1 (Alpha-actinin, sarcomeric)
- unc-87 (Protein unc-87)
- arp-6 (Actin-like protein C08B11.6)
- unc-60 (Actin-depolymerizing factor 2)
- elt-2 (Transcription factor elt-2)
- pha-4 (Defective pharyngeal development protein 4)
- let-502 (Rho-associated protein kinase let-502)
- unc-98 (Zinc finger protein unc-98)

Gene list: tropomyosin binding (GO:0005523)
